PMC9528985-supp Gr.276591.122 Supplemental Table S5.xlsx-Chd8 Down-Hgnc Symbol
Homo sapiens, Enrichr library Rummagene signatures

Study: PMC9528985
Set type: gene sets mined from supplementary tables of open-access papers
Resource: https://rummagene.com/

Labelled down (535):
SLC41A1, RAB2B, RPS6KA5, WDR18, CD83, SORD, TMEM184B, MMGT1, ISOC1, ZNF362, SLC12A9, CAMK2N2, TAB2, NMRAL1, IGSF8, NADSYN1, TRIM28, FOS, RESP18, BCAT1, CTBP1, FSTL5, KIF5A, PAFAH1B3, LIPG,
ZDHHC9, POGLUT1, PML, GYS1, EFNA3, CACNG7, RALB, SLC16A3, PPP1R14B, TCEAL1, SLC45A1, HNMT, MAPK8IP3, DBP, PDXK, WNT7B, SLC36A1, RPSA, GTPBP1, KCNN1, IDH3B, LMF1, SCRT1, DEGS1, BTD,
MGAT4B, HAUS4, RHOQ, FZR1, ACHE, UBE4B, SEC31A, BCOR, NECAB2, LBH, HSPA1B, DPYSL3, ANP32A, TMEM131L, PDE4A, FYN, THAP4, TTC8, TMEM132E, OGDHL, SLC27A3, ERAL1, BTBD2, ZNF512, PCNP,
ERBB4, MAGEL2, CXADR, AMT, AEN, SLC25A23, KCNIP1, PRDX3, ZNF385A, SMOC1, RMI1, ACTN2, CAMTA2, GPR139, H3-3A, FXYD6P3, SFXN3, MSRB2, SEMA5B, EVL, SLC41A3, AMPD2, TAP1, LSM11, YBX1,
PPP2R2B, LRRC47, EPHA8, CRNKL1, ARMCX3, TRMT2B, OTOF, PRR13, CREB3L1, SRD5A1, WDFY2, SYNGR3, SNTA1, PAXX, ASPHD2, ARHGAP23, BTRC, CAPZB, AHCYL1, TRIM8, AKT2, MAP3K20, UGDH, NRP2, GMCL1,
GPR176, HAS3, SOCS2, FNDC4, DLX1, MDC1, RPSA2, CSNK1E, HCN2, DERPC, SMTNL2, DESI1, UBE2E2, TMEM138, SUDS3, SLC43A2, RTN4RL1, HNRNPH3, TIMP2, ZNF775, FAM131C, ARID3B, UNC5B, AIG1, NASP,
TMEM14C, TMEM97, MFGE8, ANO10, RET, TMCC2, CENPF, MPP3, B3GALT5, PIGK, MLLT3, DUS3L, RPS11, INTS9, CISH, VPS41, SDHAF1, SLC9A5, TMEM222, CCNF, DENND5A, ZBED3, N4BP3, AHI1, LAPTM4B,
SIK1, EGR4, OSTM1, CYGB, SKI, D2HGDH, RAB31, RPL3, LMO1, LARP1B, IGFBPL1, TRIOBP, MKRN3, CCK, PRKAR1B, CGN, SFXN1, FBXW8, GPRC5C, FYRD1, SLC35H1, UNC5A, INHBB, NBDY, NRSN1,
MAFB, MDH1, CLK3, DNAI2, UBE2Q1, EPHB2, RAB11FIP3, CACNG3, ENTPD3, ATAT1, CHPF, MTMR4, CERS1, ABL1, MCM6, PRUNE1, CYB5R3, ANP32CP, WDR11, P3H2, IGFBP4, TRNAU1AP, GDF10, RAPGEF1, PLPPR5,
EXOC2, ELN, WNT7A, METAP1, NR4A1, ZNF580, TMEM14DP, IDH1, PLD6, CUL9, IGSF21, DOC2A, BRSK1, TCEA1, DIRAS2, ABHD11, ANKRD45, TSPAN3, ARL4D, OPRM1, B3GAT1, FTL, CHD7, ANKRD13A, ATP6V1G2,
KIT, TBC1D22B, PHYHIP, SEPHS2, RBFA, SLC29A2, PIAS4, CENPT, TMEM14B, ASL, DLL4, FOXO6, CAMKV, CEP95, OXA1L, NDUFS3, ABLIM3, DLL1, RDH11, RCL1, JUNB, FAAP100, CCND1, STK25, SCRT2,
GNA12, CAPN5, H3-5, TESK1, TMEM184C, SLC6A1, ALDH16A1, JPT2, EFNA2, PRMT2, SGSM2, ADRB1, TMEM177, LDB2, CIC, BET1L, GPR162, MDGA1, TPTEP2-CSNK1E, COA5, SLC29A1, GAD1, SLC6A11, NPAS4, EIF2B5,
LHX6, SHISAL1, RPS20, SOCS7, SYT7, TMEM158, SHC2, PJA1, FRS3, ARHGAP33, CHMP1A, AIF1L, ISLR2, EGLN3, ACAA2, GMCL2, PHLDA3, EGR1, ARHGDIA, RGS11, TMEM267, PPFIA4, NOVA2, LEPROTL1, DEAF1,
ZFR2, MTCH1, CARS2, SPAST, RTN1, GAA, DNASE1, RUFY3, SCN5A, KIFC2, FXYD6, OCLN, NFE2L3, STOM, PER3, MYADM, DZIP1, TMEM185A, UNG, PSAT1, AKIRIN2, DUSP6, PCGF2, NBAS, SIRT2,
CDH18, CDV3, PITPNM1, TBC1D25, TUBG2, ARMCX6, PHF1, SLC33A2, SLC35A2, CTDSP2, SPATS2, ADAMTS18, EMC2, FRMD5, NBEAL2, ERCC2, TSPAN14, RAD9A, EFHD2, DCN, COQ10B, KARS1, TCEAL5, AIDA, CORO1B,
FOXP4, RCAN1, ACP6, SLC17A7, PRMT8, FCGRT, GRIN2D, RPS4X, MIER2, ADAMTS7, AKNA, BMAL2, BBS1, EGR2, NF2, S1PR2, CHPF2, PRPS2, JMJD6, SIRT3, SCAPER, STK32B, ITPRIPL1, BRD1, RPH3A,
SLCO5A1, EEF1G, AKAP8L, ECHS1, RAC3, LMAN2L, SULF2, PDZRN3, CSK, SCYL3, PFAS, MASP1, BTBD10, LSM10, CSPG4, TMEM201, LAGE3, EHMT2, CACNG5, SMYD5, RALYL, TNFSF9, ITFG2, SLC25A44, ZNF575,
STRADB, ARC, COX6B2, SYT1, KDM6B, DOLPP1, FAHD2B, ZNF385B, HMGCLL1, PHC1, MYORG, TPP1, PRRC2A, IDNK, IMPA2, MARCHF9, BPTF, TTC5, KIRREL3, APOBEC1, CAND2, SEZ6, QPCT, LRRC75B, LHPP,
TSEN2, MMP24, ENTPD5, HMGB3, CNIH2, GTF2E1, PSD, SV2A, VASP, NTSR1, CCDC85C, FOSB, NEU1, DUSP1, NFIL3, CHD8, BTG2, CKAP2, PER1, TAF9B, FAHD2A, C2CD3, AK1, USP11, SLC35B4,
SLC6A7, PMP22, SEMA6C, RAB3IL1, ELAVL3, SLC9A6, SLC7A8, DACT1, TRAPPC14, PRMT1, APRT, NCOR2, ATG13, FIBCD1, RCN3, KLHL13, BLCAP, ANKRD40, TMEM14EP, B4GALNT1, ARX, TMEM86A, EFNB3, SLC35F6, THAP11,
MAPK8IP1, CHTF8, HMGCL, TCEAL3, SLC32A1, PROSER3, ZNF395, INA, REEP5, DHODH, KCNG1, RIMS3, GNAI3, CDK1, PORCN, IER2, VANGL2, FAM163B, GALNTL6, PTTG1IP, SLC25A22, PPP2CB, RHBDL1, MGAT5B, TOMM20,
TFB1M, SRP68, PARVG, NCEH1, TKT, DAB2IP, CPNE5, KLHL42, B3GNT7, CDH22
